KRT17 (Homo sapiens): relations recorded in curated interaction databases

KRT17 interacts with ACE2 (BioGRID) [PMID 36057605]; ACTA1 (BioGRID) [PMID 29859926]; AGAP2 (IntAct/BioGRID) [PMID 30021884]; ALB (BioGRID) [PMID 29859926]; AMY2A (BioGRID) [PMID 29859926]; ANXA2 (BioGRID) [PMID 29859926]; AP2M1 (BioGRID) [PMID 19380743]; APC (IntAct/BioGRID) [PMID 20936779, 26496610]; ARAP2 (IntAct/BioGRID) [PMID 30021884]; ARG1 (BioGRID) [PMID 29859926]; ARL10 (BioGRID) [PMID 35844135]; ATAD3C (BioGRID) [PMID 29859926]; ATOH1 (BioGRID) [PMID 29859926]; ATP1A1 (BioGRID) [PMID 35681168]; ATP5F1A (BioGRID) [PMID 29859926]; AXIN1 (IntAct) [PMID 26496610]; BRDT (BioGRID) [PMID 30554943]; BRF1 (BioGRID) [PMID 30413534]; CALR (BioGRID) [PMID 22939629]; CASP14 (BioGRID) [PMID 29859926]; CBL (BioGRID) [PMID 19380743]; CCDC85B (IntAct/BioGRID/HPRD) [PMID 16189514]; CCNL2 (BioGRID) [PMID 29859926]; CCT3 (BioGRID) [PMID 29859926]; CFL1 (BioGRID) [PMID 29859926].
KRT17 interacts with CFTR (IntAct) [PMID 22038833, 36012204]; CHD3 (BioGRID) [PMID 28977666]; CHD4 (BioGRID) [PMID 28977666]; CKB (BioGRID) [PMID 29859926]; CLCF1 (BioGRID) [PMID 29859926]; CLTC (BioGRID) [PMID 29859926]; CNTN1 (BioGRID) [PMID 29859926]; COPS5 (IntAct/BioGRID) [PMID 21145461]; CRACD (BioGRID) [PMID 29859926]; CRK (BioGRID) [PMID 19380743]; CRMP1 (BioGRID) [PMID 29859926]; CRYZ (BioGRID) [PMID 22863883]; CS (BioGRID) [PMID 29859926]; CUL7 (BioGRID) [PMID 24711643]; CYC1 (BioGRID) [PMID 29859926]; CYLD (BioGRID) [PMID 27591049]; DBF4B (BioGRID) [PMID 29859926]; DCD (BioGRID) [PMID 29859926]; DDX10 (BioGRID) [PMID 29859926]; DDX24 (BioGRID) [PMID 35864588]; DDX39B (BioGRID) [PMID 32989256]; DDX3X (BioGRID) [PMID 34445801]; DISC1 (IntAct) [PMID 31413325]; DLAT (BioGRID) [PMID 29859926]; DPYSL2 (BioGRID) [PMID 29859926].
KRT17 interacts with DPYSL3 (BioGRID) [PMID 29859926]; DSC1 (BioGRID) [PMID 29859926]; DSG1 (BioGRID) [PMID 29859926]; DSP (BioGRID) [PMID 29859926]; DST (BioGRID) [PMID 29859926]; ECH1 (IntAct) [PMID 29426014]; EEF1A1 (BioGRID) [PMID 29859926]; EEF1D (BioGRID) [PMID 29859926]; EEF1E1 (BioGRID) [PMID 29859926]; EEF1G (IntAct/DIP/BioGRID) [PMID 17906640, 29859926]; EEF2 (BioGRID) [PMID 29859926]; EFTUD2 (BioGRID) [PMID 28515276]; EGFR (IntAct/HPRD) [PMID 12577067, 15657067]; EIF2S3 (BioGRID) [PMID 29859926]; EIF5AL1 (BioGRID) [PMID 29859926]; EMC4 (BioGRID) [PMID 27342126]; ENO1 (BioGRID) [PMID 29859926]; EPS15 (BioGRID) [PMID 19380743]; ERH (BioGRID) [PMID 29859926]; EXOC5 (BioGRID) [PMID 29859926]; EZH2 (BioGRID) [PMID 36517590]; FANCD2 (BioGRID) [PMID 31180492]; FASN (BioGRID) [PMID 29859926]; FBP1 (BioGRID) [PMID 32041737]; FGD5 (BioGRID) [PMID 33762435].
KRT17 interacts with FGF11 (BioGRID) [PMID 28027390]; FHIP1A (IntAct) [PMID 34882091]; FHIP2B (IntAct) [PMID 34882091]; FLG2 (BioGRID) [PMID 29859926]; FREM3 (BioGRID) [PMID 29859926]; FUBP3 (BioGRID) [PMID 29859926]; FZR1 (BioGRID) [PMID 33306668]; GABARAPL1 (IntAct) [PMID 20562859]; GAN (BioGRID) [PMID 29859926]; GAPDH (BioGRID) [PMID 29859926]; GRB2 (IntAct/BioGRID) [PMID 12577067, 19380743]; H2AC12 (BioGRID) [PMID 29859926]; H2BC10 (BioGRID) [PMID 29859926]; H2BC4 (BioGRID) [PMID 29859926]; H2BC6 (BioGRID) [PMID 29859926]; H2BC7 (BioGRID) [PMID 29859926]; H2BC8 (BioGRID) [PMID 29859926]; H3-3A (BioGRID) [PMID 29859926]; H3-3B (BioGRID) [PMID 29859926]; H4C1 (BioGRID) [PMID 29859926]; H4C11 (BioGRID) [PMID 29859926]; H4C12 (BioGRID) [PMID 29859926]; H4C13 (BioGRID) [PMID 29859926]; H4C14 (BioGRID) [PMID 29859926]; H4C15 (BioGRID) [PMID 29859926].
KRT17 interacts with H4C16 (BioGRID) [PMID 29859926]; H4C2 (BioGRID) [PMID 29859926]; H4C3 (BioGRID) [PMID 29859926]; H4C4 (BioGRID) [PMID 29859926]; H4C5 (BioGRID) [PMID 29859926]; H4C6 (BioGRID) [PMID 29859926]; H4C8 (BioGRID) [PMID 29859926]; H4C9 (BioGRID) [PMID 29859926]; HDAC2 (BioGRID) [PMID 30737378]; HDAC6 (BioGRID) [PMID 35676659]; HERC2 (IntAct) [PMID 29426014]; HEXIM1 (BioGRID) [PMID 29845934]; HNRNPA1 (BioGRID) [PMID 25324306, 29859926]; HNRNPA2B1 (BioGRID) [PMID 29859926]; HNRNPC (BioGRID) [PMID 29859926]; HNRNPK (BioGRID) [PMID 29859926]; HNRNPM (BioGRID) [PMID 29859926]; HNRNPU (BioGRID) [PMID 29859926]; HRAS (BioGRID) [PMID 30655611]; HRNR (BioGRID) [PMID 29859926]; HSP90AA1 (BioGRID) [PMID 29859926]; HSP90AB1 (BioGRID) [PMID 29859926]; HSPA5 (BioGRID) [PMID 29859926]; HSPA8 (BioGRID) [PMID 29859926]; HSPB1 (BioGRID) [PMID 29859926].
KRT17 interacts with HSPD1 (BioGRID) [PMID 29859926]; IGF2BP3 (BioGRID) [PMID 22863883]; IKBKG (BioGRID) [PMID 22863883]; ILF3 (BioGRID) [PMID 22939629]; INPPL1 (BioGRID) [PMID 19380743]; IQCB1 (BioGRID) [PMID 21565611]; JUP (BioGRID) [PMID 29859926]; KARS1 (BioGRID) [PMID 29859926]; KDM1A (IntAct/BioGRID) [PMID 23455924]; KDM6B (BioGRID) [PMID 30224337]; KHSRP (BioGRID) [PMID 29859926]; KRT1 (BioGRID) [PMID 29859926]; KRT10 (BioGRID) [PMID 29859926]; KRT13 (BioGRID) [PMID 29859926]; KRT14 (BioGRID) [PMID 29859926]; KRT16 (BioGRID) [PMID 29859926]; KRT18 (BioGRID) [PMID 29859926]; KRT19 (BioGRID) [PMID 29859926]; KRT2 (BioGRID) [PMID 29859926]; KRT27 (BioGRID) [PMID 29859926]; KRT5 (BioGRID) [PMID 29859926]; KRT6A (IntAct/BioGRID/HPRD) [PMID 16189514, 31515488]; KRT6C (BioGRID) [PMID 29859926]; KRT7 (BioGRID/HPRD) [PMID 11591653, 29859926]; KRT72 (BioGRID) [PMID 9630597, 29859926].
KRT17 interacts with KRT77 (IntAct/BioGRID) [PMID 30021884]; KRT78 (BioGRID) [PMID 29859926]; KRT79 (BioGRID) [PMID 29859926]; KRT8 (IntAct/BioGRID) [PMID 9630597, 29859926, 30021884]; KRT9 (BioGRID) [PMID 29859926]; LAMB1 (BioGRID) [PMID 29859926]; LARP7 (BioGRID) [PMID 29845934]; LATS1 (BioGRID) [PMID 35941108]; LRRK2 (IntAct) [PMID 31046837]; LYZ (BioGRID) [PMID 29859926]; MAPT (IntAct) [PMID 35063084]; MBD5 (BioGRID) [PMID 36180891]; MBD6 (BioGRID) [PMID 36180891]; MBNL1 (BioGRID) [PMID 29859926]; MCM3 (BioGRID) [PMID 29859926]; MEPCE (BioGRID) [PMID 29845934]; MYCN (BioGRID) [PMID 35013218]; MYH10 (BioGRID) [PMID 29859926]; MYH9 (IntAct) [PMID 26496610]; NCL (BioGRID) [PMID 29859926]; NEIL3 (BioGRID) [PMID 35031058]; NETO2 (IntAct/BioGRID) [PMID 26496610]; NLRP7 (BioGRID) [PMID 33838681]; OBSL1 (BioGRID) [PMID 24711643, 31343991]; PA2G4 (BioGRID) [PMID 22863883].
KRT17 interacts with PCDH7 (BioGRID) [PMID 36762613]; PDE4A (BioGRID) [PMID 29859926]; PDHA1 (BioGRID) [PMID 29859926]; PER2 (BioGRID) [PMID 35122331]; PFN1 (BioGRID) [PMID 29859926]; PHGDH (BioGRID) [PMID 36147463]; PIK3R2 (BioGRID) [PMID 19380743]; PIP (BioGRID) [PMID 29859926]; PKM (BioGRID) [PMID 29859926]; POC5 (IntAct) [PMID 30845169]; POF1B (BioGRID) [PMID 29859926]; PPT1 (BioGRID) [PMID 26217791]; PRDX1 (BioGRID) [PMID 29859926]; PRKN (BioGRID) [PMID 35256949]; PRSS1 (BioGRID) [PMID 29859926]; PRSS56 (BioGRID) [PMID 29859926]; PSMD1 (BioGRID) [PMID 29859926]; PTBP1 (BioGRID) [PMID 29859926]; PTPRN2 (IntAct/BioGRID) [PMID 27880917]; PYGM (BioGRID) [PMID 29859926]; RAB6B (BioGRID) [PMID 29859926]; RACK1 (BioGRID) [PMID 29859926]; RB1CC1 (BioGRID) [PMID 29859926]; RC3H2 (BioGRID) [PMID 30209976]; RDX (BioGRID) [PMID 29859926].
KRT17 interacts with RGS8 (BioGRID) [PMID 29859926]; RHOG (BioGRID) [PMID 31871319]; RHOQ (BioGRID) [PMID 31871319]; RND1 (BioGRID) [PMID 31871319]; RND3 (BioGRID) [PMID 31871319]; RNF208 (BioGRID) [PMID 31862882]; RNF38 (BioGRID) [PMID 35568845]; RNF8 (BioGRID) [PMID 35831895]; RPL12 (BioGRID) [PMID 29859926]; RPL14 (BioGRID) [PMID 29859926]; RPS16 (BioGRID) [PMID 29859926]; RPS19 (BioGRID) [PMID 29859926]; RPS2 (BioGRID) [PMID 29859926]; RPS20 (BioGRID) [PMID 29859926]; RPS25 (BioGRID) [PMID 29859926]; RPS3 (BioGRID) [PMID 29859926]; RPS4X (BioGRID) [PMID 29859926]; RPSA (BioGRID) [PMID 29859926]; RYBP (IntAct) [PMID 34316702]; S100A8 (BioGRID) [PMID 29859926]; S100A9 (BioGRID) [PMID 29859926]; SAR1A (BioGRID) [PMID 35844135]; SHC1 (BioGRID) [PMID 19380743]; SLC25A5 (BioGRID) [PMID 29859926]; SLC4A4 (BioGRID) [PMID 29859926].
KRT17 interacts with SNAPIN (IntAct/BioGRID) [PMID 23414517]; SPATA7 (BioGRID) [PMID 29859926]; SPTBN2 (BioGRID) [PMID 29859926]; SRSF6 (BioGRID) [PMID 29859926]; STAT3 (BioGRID) [PMID 29859926]; TES (BioGRID) [PMID 28378594]; TLL1 (BioGRID) [PMID 29859926]; TRA (BioGRID) [PMID 29859926]; TRIM21 (BioGRID) [PMID 29859926]; TRIM67 (BioGRID) [PMID 36215168]; TRIM69 (IntAct/BioGRID) [PMID 25416956]; TTLL11 (BioGRID) [PMID 29859926]; TUBA1A (IntAct) [PMID 27291054]; TUBB2B (BioGRID) [PMID 29859926]; TUBB3 (IntAct) [PMID 27291054]; TUBB4B (BioGRID) [PMID 29859926]; UBA1 (BioGRID) [PMID 29859926]; UBASH3B (BioGRID) [PMID 19380743]; UBB (BioGRID) [PMID 29859926]; UCHL1 (IntAct/BioGRID) [PMID 19615732]; USP1 (IntAct/BioGRID) [PMID 19615732]; VCP (BioGRID) [PMID 29859926]; VIM (BioGRID) [PMID 29859926]; VIRMA (BioGRID) [PMID 29507755]; WDR5 (BioGRID) [PMID 33022573].
KRT17 interacts with WTAP (IntAct/BioGRID) [PMID 29507755]; YWHAQ (BioGRID) [PMID 20618440]; YWHAZ (IntAct) [PMID 20618440]; ZDHHC17 (IntAct/BioGRID) [PMID 24705354]; ZNF598 (BioGRID) [PMID 28685749]; ZRANB1 (BioGRID) [PMID 35944360]; ZUP1 (BioGRID) [PMID 29563501].